Organism: Homo sapiens
Source: Harmonizome dataset HMDB Metabolites of Enzymes
Set type: metabolite
Association: protein-metabolite associations by manual literature curation
Measurement: association by literature curation

Genes (34):
- APOA1 (apolipoprotein A1)
- APOA4 (apolipoprotein A4)
- APOA5 (apolipoprotein A5)
- APOB (apolipoprotein B)
- APOC3 (apolipoprotein C3)
- APOE (apolipoprotein E)
- CD36 (CD36 molecule (CD36 blood group))
- CEL (carboxyl ester lipase)
- CES1 (carboxylesterase 1)
- CETP (cholesteryl ester transfer protein)
- CPT1A (carnitine palmitoyltransferase 1A)
- CPT1B (carnitine palmitoyltransferase 1B)
- CPT2 (carnitine palmitoyltransferase 2)
- DGAT1 (diacylglycerol O-acyltransferase 1)
- DGAT2 (diacylglycerol O-acyltransferase 2)
- LIPA (lipase A, lysosomal acid type)
- LIPC (lipase C, hepatic type)
- LIPE (lipase E, hormone sensitive type)
- LIPF (lipase F, gastric type)
- LIPG (lipase G, endothelial type)
- LPL (lipoprotein lipase)
- MGLL (monoglyceride lipase)
- MOGAT1 (monoacylglycerol O-acyltransferase 1)
- MOGAT2 (monoacylglycerol O-acyltransferase 2)
- MOGAT3 (monoacylglycerol O-acyltransferase 3)
- MTTP (microsomal triglyceride transfer protein)
- P4HB (prolyl 4-hydroxylase subunit beta)
- PLB1 (phospholipase B1)
- PNLIP (pancreatic lipase)
- PNLIPRP1 (pancreatic lipase related protein 1)
- PNLIPRP2 (pancreatic lipase related protein 2 (gene/pseudogene))
- PNPLA3 (patatin like domain 3, 1-acylglycerol-3-phosphate O-acyltransferase)
- PNPLA4 (patatin like domain 4, phospholipase and triacylglycerol lipase)
- SLC27A1 (solute carrier family 27 member 1)

Gene list: TG(22:0/22:2(13Z,16Z)/22:2(13Z,16Z))
Link: http://www.hmdb.ca/metabolites/HMDB46771
